Relations of Homo sapiens GMPR2 in curated interaction databases, through Pathway Commons

GMPR2 interacts with ADRB2 (BioGRID) [PMID 24561123]; ARHGAP24 (BioGRID) [PMID 36168627]; BCAR1 (BioGRID) [PMID 22863883, 33001583]; CIT (BioGRID) [PMID 31586073]; DNM1 (BioGRID) [PMID 35831314]; ERBB2 (IntAct/BioGRID) [PMID 25640309, 31980649]; GMPR (IntAct/BioGRID) [PMID 26186194, 28514442, 33961781]; HNF4A (BIND) [PMID 14988562]; MEOX2 (IntAct/BioGRID) [PMID 25416956]; MIPEP (BioGRID) [PMID 35831314]; SEC24C (BioGRID) [PMID 22863883]; SNX17 (IntAct/BioGRID) [PMID 26186194, 28514442, 33961781]; TRIM28 (BioGRID) [PMID 29955894]; TRIM67 (BioGRID) [PMID 36215168]; ZRANB1 (BioGRID) [PMID 35944360].